GO term: phosphatidylserine binding
Species: Dictyostelium discoideum
Database: Gene Ontology annotations
Description: Binding to phosphatidylserine, a class of glycophospholipids in which a phosphatidyl group is esterified to the hydroxyl group of L-serine.
Identifier: GO:0001786
Parent terms: is a phospholipid binding; is a anion binding; is a modified amino acid binding
Aspect: molecular function
Evidence codes: IBA biological aspect of ancestor; IDA direct assay; IEA electronic annotation

Genes annotated directly (6):
- adcB (C2 calcium-dependent membrane targeting domain-containing protein): enables, IDA (part of response to calcium ion) PMID:30209138; IEA
- adcC (C2 calcium-dependent membrane targeting domain-containing protein): enables, IDA (part of response to calcium ion) PMID:30209138; IEA
- gpbB (hypothetical protein): enables, IDA PMID:24930026
- nxnA (annexin VII): enables, IDA PMID:7862106; IBA
- nxnB (annexin I): enables, IBA
- rpkA (G-protein-coupled receptor family protein): enables, IDA PMID:22073313
